Progressive Encephalopathy
Homo sapiens, Harmonizome dataset DisGeNET Gene-Phenotype Associations

Link: https://www.disgenet.org/browser/0/1/0/C1838578
Set type: phenotype
Association: gene-phenotype associations curated from genetic association studies
Measurement: genetic association by data aggregation from genome-wide association and other genetic association studies

Genes (14):
- BSCL2 (BSCL2 lipid droplet biogenesis associated, seipin)
- CDKN2A (cyclin dependent kinase inhibitor 2A)
- CHEK2 (checkpoint kinase 2)
- FRRS1L (ferric chelate reductase 1 like)
- HTRA1 (HtrA serine peptidase 1)
- IRF2BPL (interferon regulatory factor 2 binding protein like)
- MDM2 (MDM2 proto-oncogene)
- NADK2 (NAD kinase 2, mitochondrial)
- SUCLA2 (succinate-CoA ligase ADP-forming subunit beta)
- TBCE (tubulin folding cofactor E)
- TH (tyrosine hydroxylase)
- TP53 (tumor protein p53)
- TREX1 (three prime repair exonuclease 1)
- WDR45 (WD repeat domain 45)
